DGIdb Drug Targets 2026
Organism: Homo sapiens
Source: Harmonizome
Sets of proteins targeted by drugs by data aggregation

S24014: MTNR1A, MTNR1B
NEUREGULIN-4: ERBB4
[125I]CHIPS: FPR1
ERYTHROMYCIN ESTOLATE: MRPL36, RPSA
  An erythromycin derivative that has formula C40H71NO14.C12H26O4S. (Chemical Entities of Biological Interest Ontology, CHEBI_4846)
[ALA11, D-LEU15]OREXIN-B: HCRTR1, HCRTR2
HDAC INHIBITOR REC-2282: KMT2D, FBXW7
SODIUM BICARBONATE: KCND3, CACNA1H
FBT-A05: MS4A1, CD3D, CD3G, CD3E
UROTENSIN-II: UTS2R
MRS2578: P2RY6
ISOPROPYL ALCOHOL: CYP1B1, CYP19A1, CYP3A5
ROPIVACAINE: CYB5R3, SCN10A, G6PD, SCN5A
  The piperidinecarboxamide obtained by the formal condensation of N-propylpipecolic acid and 2,6-dimethylaniline. (Chemical Entities of Biological Interest Ontology, CHEBI_60802)
PEGFILGRASTIM BIOSIMILAR LA-EP2006: CSF3
ANTI-ULCER AGENT: NOS1
BMS 181,101: HTR1B
[125I]EYF: NPFFR2
2-({6-[(3-CHLOROPHENYL)AMINO]-9-ISOPROPYL-9H-PURIN-2-YL}AMINO)ETHANOL: GSK3B, CDK1
PEPTIDE III-BTD: OPRL1
GLAXOSMITHKLINE COMPOUND 6I [PMID:18926700]: P2RY1
GUANINE: GCH1
  A 2-aminopurine carrying a 6-oxo substituent. (Chemical Entities of Biological Interest Ontology, CHEBI_16235)
[125I]CCL3 (HUMAN): CCR1, CCR5
RECOMBINANT HUMAN INTERLEUKIN-15: IL15RA, IL2RG, IL2RB
SOMATOSTATIN: SSTR3, SSTR4, SSTR1, SSTR5, SSTR2
DIMETACRINE: CYP2D6
GSK-J4: KDM6B, KDM5B, KDM5C, KDM6A
ZATOSETRON MALEATE: HTR3A
COMPOUND 32 [PMID: 31675166]: KLK8, KLK4, KLK6
TERBINAFINE: HLA-A, CYP2D6
ADPΒS: P2RY13, P2RY11, P2RY1, P2RY12
PROGABIDE: GABBR1, GABRA1
